Organism: Xenopus laevis
Source: Alliance of Genome Resources disease annotations
Evidence codes: IEA electronic annotation

Associated genes (1):
- sfxn4.L (sideroflexin 4 L homeolog): implicated via orthology, IEA based on SFXN4 (Hsa)

Disease: combined oxidative phosphorylation deficiency 18
A combined oxidative phosphorylation deficiency characterized by intrauterine growth retardation, hypotonia, visual impairment, speech delay, and lactic acidosis that has material basis in homozygous or compound heterozygous mutation in the SFXN4 gene on chromosome 10q26.11.
Identifier: DOID:0111484
Synonyms: COXPD18; growth and developmental delay-hypotonia-vision impairment-lactic acidosis syndrome; SFXN4-RELATED CONDITION
Parent terms: is a autosomal recessive disease; is a combined oxidative phosphorylation deficiency
